EDA (Homo sapiens): relations recorded in curated interaction databases

EDA interacts with AFF4 (BioGRID) [PMID 26186194, 33961781]; AHCYL1 (IntAct/BioGRID) [PMID 26186194, 28514442, 33961781]; ALG5 (IntAct/BioGRID) [PMID 26186194, 28514442, 33961781]; AP3B1 (IntAct/BioGRID) [PMID 26186194, 28514442, 33961781]; AP3B2 (IntAct/BioGRID) [PMID 26186194, 28514442, 33961781]; AP3M1 (IntAct/BioGRID) [PMID 26186194, 28514442, 33961781]; AP3M2 (IntAct/BioGRID) [PMID 26186194, 28514442, 33961781]; APLNR (IntAct/BioGRID) [PMID 28514442, 33961781]; ATP6V0C (IntAct/BioGRID) [PMID 25416956, 31515488]; C3AR1 (IntAct/BioGRID) [PMID 28514442, 33961781]; C5AR2 (IntAct/BioGRID) [PMID 28514442, 33961781]; CELSR2 (BioGRID) [PMID 33961781]; CHRNA3 (IntAct/BioGRID) [PMID 28514442, 33961781]; CHRNA4 (BioGRID) [PMID 33961781]; CHRNB1 (BioGRID) [PMID 33961781]; CHRNB4 (BioGRID) [PMID 33961781]; CHRND (IntAct/BioGRID) [PMID 28514442]; CIB1 (BioGRID) [PMID 33961781]; CIZ1 (IntAct/BioGRID) [PMID 26186194, 28514442, 33961781]; CRTAP (IntAct/BioGRID) [PMID 26186194, 28514442, 33961781]; CTXN3 (IntAct/BioGRID) [PMID 32296183]; CWC22 (IntAct/BioGRID) [PMID 26186194, 28514442, 33961781]; CWC27 (IntAct/BioGRID) [PMID 26186194, 28514442, 33961781]; CXXC1 (IntAct/BioGRID) [PMID 26186194, 28514442, 33961781]; CYB561 (IntAct/BioGRID) [PMID 25416956, 32296183].
EDA interacts with DDX39A (BioGRID) [PMID 32393512]; DOLK (IntAct/BioGRID) [PMID 25416956, 32296183]; EDA2R (HPRD) [PMID 11039935]; EDAR (IntAct/BioGRID/HPRD) [PMID 11035039, 11309369]; EIF4A3 (BioGRID) [PMID 26186194]; EMP1 (IntAct/BioGRID) [PMID 32296183]; EMP3 (IntAct/BioGRID) [PMID 25416956, 31515488, 32296183]; ENTREP3 (IntAct/BioGRID) [PMID 28514442]; EVA1C (IntAct/BioGRID) [PMID 28514442]; FSHR (IntAct/BioGRID) [PMID 28514442]; FURIN (HPRD) [PMID 11416205]; GABRA3 (IntAct/BioGRID) [PMID 28514442]; GDPD5 (IntAct/BioGRID) [PMID 28514442, 33961781]; GIMAP5 (IntAct/BioGRID) [PMID 25416956, 32296183]; GPM6A (IntAct/BioGRID) [PMID 26186194, 28514442, 33961781]; GPR17 (BioGRID) [PMID 33961781]; GPR21 (IntAct/BioGRID) [PMID 28514442, 33961781]; HLA-DQA1 (BioGRID) [PMID 33961781]; HTR3C (IntAct/BioGRID) [PMID 26186194, 28514442]; IL9R (IntAct/BioGRID) [PMID 26186194, 28514442, 33961781]; IPO7 (BioGRID) [PMID 26186194]; JPH1 (BioGRID) [PMID 26186194]; KBTBD7 (IntAct/BioGRID) [PMID 26186194, 28514442, 33961781]; KCMF1 (BioGRID) [PMID 26186194]; KCNJ10 (BioGRID) [PMID 33961781].
EDA interacts with LEPROTL1 (IntAct/BioGRID) [PMID 25416956, 31515488, 32296183]; LNPK (IntAct/BioGRID) [PMID 26186194, 28514442, 33961781]; LPAR3 (IntAct/BioGRID) [PMID 32296183]; MAL (IntAct/BioGRID) [PMID 25416956, 31515488, 32296183]; MLLT3 (IntAct/BioGRID) [PMID 26186194, 28514442, 33961781]; MMP2 (IntAct/BioGRID) [PMID 28514442, 33961781]; MS4A13 (IntAct/BioGRID) [PMID 32296183]; NAF1 (IntAct/BioGRID) [PMID 26186194, 28514442, 33961781]; NIPAL3 (IntAct/BioGRID) [PMID 25416956, 31515488, 32296183]; NOC2L (BioGRID) [PMID 26186194]; OSBPL8 (IntAct/BioGRID) [PMID 26186194, 28514442, 33961781]; OSTC (IntAct/BioGRID) [PMID 25416956]; OSTCP1 (BioGRID) [PMID 25416956]; P3H1 (IntAct/BioGRID) [PMID 26186194, 28514442, 33961781]; P3H2 (IntAct/BioGRID) [PMID 26186194, 28514442, 33961781]; P4HA1 (BioGRID) [PMID 33961781]; PCDHAC2 (IntAct/BioGRID) [PMID 28514442, 33961781]; PCDHB1 (BioGRID) [PMID 33961781]; PLN (IntAct/BioGRID) [PMID 24722188, 25416956, 25910212, 31515488, 32296183]; PMP22 (IntAct/BioGRID) [PMID 32296183]; PNN (IntAct/BioGRID) [PMID 26186194, 28514442, 33961781]; PRNP (BioGRID) [PMID 36543142]; PTGIR (IntAct/BioGRID) [PMID 28514442, 33961781]; RABL3 (BioGRID) [PMID 33961781]; RASSF8 (BioGRID) [PMID 33961781].
EDA interacts with RNPS1 (BioGRID) [PMID 26186194]; SEC22A (IntAct/BioGRID) [PMID 25416956, 31515488, 32296183]; SETD1A (IntAct/BioGRID) [PMID 26186194, 28514442, 33961781]; SIDT2 (BioGRID) [PMID 33961781]; SIN3A (BioGRID) [PMID 26186194]; SLC38A7 (IntAct/BioGRID) [PMID 32296183]; SLC39A4 (IntAct/BioGRID) [PMID 26186194, 28514442, 33961781]; SLC39A8 (IntAct/BioGRID) [PMID 28514442]; SLC5A4 (BioGRID) [PMID 33961781]; SLCO6A1 (IntAct/BioGRID) [PMID 28514442, 33961781]; SRP9 (IntAct/BioGRID) [PMID 28514442, 33961781]; SRRM2 (IntAct/BioGRID) [PMID 26186194, 28514442]; TAS1R2 (BioGRID) [PMID 33961781]; TEX264 (IntAct/BioGRID) [PMID 26186194, 28514442, 33961781]; TMEM169 (BioGRID) [PMID 33961781]; TMEM42 (IntAct/BioGRID) [PMID 32296183]; TMEM50B (IntAct/BioGRID) [PMID 32296183]; TMEM60 (IntAct/BioGRID) [PMID 32296183]; TMUB1 (BioGRID) [PMID 26186194]; TNRC18 (IntAct/BioGRID) [PMID 26186194, 28514442, 33961781]; TRIM25 (BioGRID) [PMID 29117863]; UBR4 (IntAct/BioGRID) [PMID 26186194, 28514442]; UBTF (IntAct/BioGRID) [PMID 26186194, 28514442, 33961781]; VMA21 (IntAct/BioGRID) [PMID 26186194, 28514442, 33961781]; ZACN (IntAct/BioGRID) [PMID 26186194, 28514442, 33961781].
EDA interacts with ZDHHC12 (BioGRID) [PMID 33961781].